Anterolateral visual area, layer 2/3
Mus musculus, Enrichr library Allen Brain Atlas

Set type: genes expressed above or below the brain average in a brain structure
Resource: http://www.brain-map.org/

Up-regulated or higher (301):
A2ml1, Abhd14b, Abl1, Acap1, Acbd6, Acsm3, Acss3, Adam19, Adpgk, Adrm1, Afap1l1, Agmat, Agr3, Aimp1, Akirin1, Alg6, Alox12, Alpk1, Ammecr1l, Ano7, Aqp8, Arl11, Ascl2, Asf1a, Atf7,
Atp1b4, B3gnt7, Bace2, Baz1a, Bbip1, Bcor, Bfar, Birc2, Bloc1s1, Boll, Bop1, Brsk1, Bsx, C14ORF39, C16ORF46, C16ORF90, C17ORF58, C19ORF60, C3ORF70, C7ORF25, C9ORF40, Cables1, Cacng2, Camk1g, Casp7,
Casp8, Cav2, Ccdc138, Ccl17, Ccl20, Cd34, Cd6, Cdca8, Cdt1, Cenph, Chmp6, Cilk1, Cimip2b, Cldn9, Clec11a, CLEC18B, Clec4f, Cnfn, Cnga4, Cntn3, Cog4, Cox6b1, Cpa5, Creb3l4, Cry2,
Ctnnd1, CTRB2, Ctsg, CYP4F8, Dact2, Dbt, Dcaf5, Dennd5b, Dgkz, Dhrs3, Hrh2, Dio2, Dlg1, Dnase1l1, Drc4, Dusp26, Dusp6, Dym, Ebag9, Eed, Efhd2, Efna5, Egr2, Eif2ak3, Elac2,
Elf2, Eps8l3, Etv4, F2rl1, Fadd, Fam110d, Fam76a, Fibin, Foxn2, Foxn4, Frmd6, Gal3st1, Galnt7, Gca, Gipc1, Gipr, Glis1, Gmeb1, Gpa33, Gpam, Gpkow, Gprasp3, Grb7, Grhl2, Gsc2,
Gstm2, H2az2, Habp2, Hand1, Hebp2, Hic1, Hmgcr, Hoxa3, Hoxa6, Hoxb1, Hoxc12, Hpgds, Ifi35, Ifitm5, Ifne, Il5, Ints9, Irx6, Jsrp1, Kcnn4, Khsrp, KIAA0355, KIAA1715, Klk5, L3mbtl3,
Lcn12, Lpar5, Lpcat3, Lrrc32, Lrwd1, Lyar, Mindy4, Minpp1, Mnt, Mnx1, Mocos, Mrpl18, Mybph, Myo1b, Myo9b, Ncapg, Nectin3, Neil3, Nfatc4, Nmt1, Npnt, Nr4a1, Nras, Nudt5, Obscn,
Oxnad1, P2rx3, Padi4, Pak6, Patz1, Pcdhgb6, Per2, Pibf1, Pik3r5, Pim3, Pla2g4b, Plaur, Pparg, Ppat, Ppm1b, Ppp1r15b, Prag1, Prkaa2, Prpf39, Ptgfrn, Ptpn6, Ptx3, Pycr2, R3hdm1, Rars2,
Raver1, Rd3, Rgs4, Rhbdf1, Rhobtb2, Rnaseh1, Rnf214, Rom1, Rorb, Rps27l, Rragd, Rrm2, Rtl1, Saa1, Septin8, Serpinc1, Serpind1, Serpinf2, Setd5, Sfmbt1, Sfrp1, Sfrp4, Sharpin, Sinhcaf, Skp2,
Slamf6, Slc10a7, Slc16a5, Slc25a13, Slc44a3, Slc4a11, Slitrk5, Smox, Smtnl1, Snrnp35, Snx24, Snx5, Snx9, Spag6, Spire1, Spry1, Srms, Ssbp1, Ssr4, Stag2, Stard8, Sumo2, Synpo2l, Taar6, Taf13,
Tbpl1, Tent2, Tfdp1, Tfrc, Thap1, Thbs4, Thnsl2, Timm44, Timm8b, Tle6, Tmbim4, Tmed5, Tmem120b, Tmem138, Tmem17, Tmem215, Tmem240, Tmem86a, Tnfrsf13c, Tnfrsf19, Tnrc18, Tra2a, Tram1l1, Ttll1, Ube2q1,
Ubl5, Ubtd2, Ucp1, Uhrf2, Usp10, Uts2r, Vdr, Vgll2, Vma22, Wdfy4, Wnt10a, Xpa, Yipf2, Yipf3, Yju2, Ythdc2, Zbtb11, Zfp407, Zfp428, Zfp598, Zmynd8, ZNF205, ZNF280B, ZNF334, ZNF43,
Znrf4

Down-regulated or lower (300):
Gp1ba, CLCA4, Irf7, Timcc, Kyat1, Vwa2, Tppp3, Tchp, Ms4a8a, P2rx5, ZNF726, Ube2q2, FAM127A, Ankrd22, Slc8a3, Wbp4, C14ORF37, Etnk1, Tpp2, Anapc2, Ap2a1, Iqcf1, Gjc3, Axl, Stbd1,
Slco3a1, Slc35a3, Slc38a1, Rab13, Efemp2, Cited2, Axin1, Tlr7, Hoxa5, Slc7a6, Bpifb6, Slc35e1, Alkbh2, Heatr6, Tmem176a, Slc34a1, Cgrrf1, Fsd1, Inhbc, OR1S1, Carhsp1, Lpar1, Stx2, Atp1a2, Dnai7,
Trim68, Casp2, Fabp5, Itm2a, Rnf213, C8ORF37, Ostc, Actl7b, Polr2b, Loxl4, Serp1, Tmem8b, Mpnd, Cldn12, Trpm2, Sdc4, Ppp2r2b, Atp4a, Slc25a24, Pkia, Ift52, Rab3il1, Slc12a8, Zic3, Kcne3,
Grm6, Pgf, Decr1, Pgm1, Mtss1, Mmp3, Phgdh, Dock8, Bcan, Cryba2, Nrip2, Atp2b3, Isoc1, Kif18b, Tspan2, Tmem185b, Nup58, Polr3e, H1f8, Tmprss6, Plin3, Pwwp3a, Mobp, Pcsk6, Gnai3,
Tmem245, Mc4r, Fbxo28, Pold1, Flt1, Nt5c3, Inpp4b, Pole3, Hes3, Cma1, Erlin2, Slc9a8, Evi2b, Tcp11x2, Evi2a, Ahcyl2, Rpl4, Cryab, C1d, Atp5pf, Masp2, Fut7, Vwce, Rarres2, Cdx2,
Gtf3c1, Cmtm5, Mbd3l1, Bzw1, Cdk5r1, Npc1, Lrig1, Cd247, Slc5a3, Fcgr2b, Mepce, Ptf1a, Impg2, Adgre5, Dnajc18, Nsun3, Suv39h2, Pcbd1, Nedd1, Ublcp1, Atp1a4, Sertad4, Rhbdd2, Ubn2, Palb2,
Mia2, Slc25a33, Ubr4, Parp9, Zfp560, Lrba, Slc36a4, Gpr65, Fgfr1, Baiap2l1, Ncapg2, Tcf7l1, Acsl6, Sbno2, Cep57l1, TAS2R16, Als2cl, Atp2a2, Fkbp9, Fzd8, Gpr139, Atn1, Col8a2, Golgb1, Arl9,
Hs6st2, Cask, Ctsd, Scand1, Elovl3, Taf9b, Mapk6, Npm3, Flvcr2, Sgpp1, Ppp4c, Slc39a12, Pah, Slc45a3, Eras, Tcf19, Caps2, Sgcg, Odad4, Sox2, Lmbr1l, Sh3bp5, Ccno, Capn9, Nrl,
Zfhx3, Cdk18, Il13ra2, Prr5l, Ctrl, Cd164, Pard6g, Dhrs7c, Cldn10, Rit1, Enkur, Tktl1, Srprb, Ufc1, Lonp2, Aspn, Cntn2, Nde1, Fads1, Mog, Tsr2, Acy3, Ahcy, Rnf216, Pdcd1,
Cela1, Gpat3, Cmklr2, Tnrc6a, Cyp20a1, Il17rc, Mecp2, Bambi, Thsd7b, Aamp, Rbp3, Atpsckmt, Atp1b3, Abcb10, Dnase2a, Nr3c1, Cbx5, Slamf7, Apoe, Mob3b, Grk2, Oxct1, Gmds, Amdhd2, Espl1,
Hacl1, Wnt7b, Erich1, Pacs2, Dpysl3, Coq7, Cacna1c, Ephb1, Rttn, Sod3, Tnfsf15, Nbas, Aldh1l1, Glul, Mgam, Trnt1, Arl6ip1, Gpr101, SERPINB1, St8sia1, Usp54, Arl14, Nup93, Tpo, C9ORF85,
Fbxo44, OR7A17, Cmpk2, Tmx1, Htr2c, Gfra1, S100a16, Grap, Dtd1, Adi1, Lrrc20, Mag, Uqcrc2, Htr2b, Ubd, CYP4F12, Kcnq1, Nat1, Lingo4, Rpn2, Ube3a, Cyp51, Phf14, Kcnh2, Tmem163
